Orthohantavirus dobravaense: curated Gene Ontology annotations
Source: UniProt-GOA
Evidence codes: ISS sequence or structural similarity

host cell Golgi membrane (cellular component, GO:0044178)
- GP (Envelopment polyprotein): located in, ISS

host cell endoplasmic reticulum membrane (cellular component, GO:0044167)
- GP: located in, ISS

host cell mitochondrion (cellular component, GO:0033650)
- GP: located in, ISS

host cell surface (cellular component, GO:0044228)
- GP: located in, ISS

virion membrane (cellular component, GO:0055036)
- GP: located in, ISS
